Organism: Homo sapiens
Source: Human Phenotype Ontology gene annotations

Genes with this phenotype in their diseases (11):
- EYA1 (EYA transcriptional coactivator and phosphatase 1): branchiootorenal syndrome 1 (OMIM:113650); BOR syndrome (ORPHA:107, occasional)
- FGF10 (fibroblast growth factor 10): lacrimoauriculodentodigital syndrome 3 (OMIM:620193, 8/9); Lacrimoauriculodentodigital syndrome (ORPHA:2363, occasional)
- FGFR2 (fibroblast growth factor receptor 2): Lacrimoauriculodentodigital syndrome (ORPHA:2363, occasional)
- FGFR3 (fibroblast growth factor receptor 3): lacrimoauriculodentodigital syndrome 2 (OMIM:620192, 2/2); Lacrimoauriculodentodigital syndrome (ORPHA:2363, occasional)
- FRAS1 (Fraser extracellular matrix complex subunit 1): Fraser syndrome (ORPHA:2052, very frequent); Fraser syndrome 1 (OMIM:219000)
- FREM2 (FRAS1 related extracellular matrix 2): Fraser syndrome (ORPHA:2052, very frequent)
- GRIP1 (glutamate receptor interacting protein 1): Fraser syndrome (ORPHA:2052, very frequent)
- KMT2D (lysine methyltransferase 2D): choanal atresia-athelia-hypothyroidism-delayed puberty-short stature syndrome (OMIM:620186, 1/9)
- SIX1 (SIX homeobox 1): branchiootorenal syndrome 1 (OMIM:113650); BOR syndrome (ORPHA:107, occasional)
- SIX5 (SIX homeobox 5): BOR syndrome (ORPHA:107, occasional)
- TRRAP (transformation/transcription domain associated protein): developmental delay with or without dysmorphic facies and autism (OMIM:618454, 3/24)

Phenotype: Lacrimal duct aplasia
A congenital defect resulting in absence of the lacrimal duct.
Identifier: HP:0007925
Synonyms: Absent tear duct
Parent terms: is a Abnormal lacrimal duct morphology
